GO term: hematopoietic stem cell proliferation
Species: Sus scrofa
Database: Gene Ontology annotations
Description: The expansion of a hematopoietic stem cell population by cell division. A hematopoietic stem cell is a stem cell from which all cells of the lymphoid and myeloid lineages develop.
Identifier: GO:0071425
Synonyms: hemopoietic stem cell proliferation
Parent terms: is a stem cell proliferation; part of hemopoiesis
Aspect: biological process
Evidence codes: IEA electronic annotation; ISS sequence or structural similarity

Genes annotated directly (1):
- ANG (angiogenin): involved in, ISS; IEA

Genes annotated directly: involved in, IEA (8):
ARIH2, CD34, ETV6, SFRP2, WNT10B, WNT2B, WNT5A, YTHDF2
